Organism: Homo sapiens
Source: HGNC gene groups

Members (9):
AK2, AK5, AK1, AK3, AK4, AK9, AK7, AK6, AK8

Gene group: Adenylate kinases (AK)
Adenylate kinases are abundant phosphotransferases that catalyze the interconversion of adenine nucleotides and thus regulate the adenine nucleotide ratios in different intracellular compartments. References: PMID:24495878.
Identifier: HGNC group 356
